DNA repair pathways full network
Homo sapiens, Harmonizome dataset WikiPathways Pathways 2024

Link: https://www.wikipathways.org/pathways/WP4946.html
Set type: pathway
Association: protein-pathway associations from curated pathways
Measurement: association by literature curation

Genes (120):
APEX1, APEX2, ATM, ATR, BRCA1, BRCA2, BRIP1, CCNH, CDK7, CENPS, CENPX, CETN2, CHEK1, CUL4A, CUL4B, DCLRE1C, DDB1, DDB2, ERCC1, ERCC2, ERCC3, ERCC4, ERCC5, ERCC6, ERCC8,
EXO1, FAAP100, FAAP24, FAN1, FANCA, FANCB, FANCC, FANCD2, FANCE, FANCF, FANCG, FANCI, FANCL, FANCM, FEN1, GTF2H1, GTF2H2, GTF2H2C, GTF2H3, GTF2H4, GTF2H5, H2AX, HMGB1, LIG1, LIG3,
LIG4, MBD4, MGMT, MLH1, MNAT1, MPG, MRE11, MSH2, MSH3, MSH6, MUTYH, NBN, NEIL2, NEIL3, NHEJ1, NTHL1, OGG1, PALB2, PARP1, PARP2, PCNA, PMS2, PNKP, POLB, POLD1,
POLD2, POLD3, POLD4, POLE, POLE2, POLE3, POLE4, POLH, POLI, POLK, POLL, POLM, PRKDC, RAD23A, RAD23B, RAD50, RAD51, RAD51C, RAD52, RAD54B, RAP1A, RBX1, REV1, REV3L, RFC1,
RFC2, RFC3, RFC4, RFC5, RPA1, RPA2, RPA3, SMUG1, TDG, TERF2, UNG, USP1, WDR48, WRN, XPA, XPC, XRCC1, XRCC4, XRCC5, XRCC6
